smooth muscle cell differentiation
Homo sapiens, Harmonizome dataset GO Biological Process Annotations 2023

The process in which a relatively unspecialized cell acquires specialized features of a smooth muscle cell; smooth muscle lacks transverse striations in its constituent fibers and are almost always involuntary. (Gene Ontology, GO_0051145)

Link: http://amigo.geneontology.org/amigo/term/GO_0051145
Set type: biological process
Association: gene-biological process associations from curated gene annotations
Measurement: association by literature curation

Genes (12):
APLNR BMP4 EDNRB GATA6 HEY1 HEY2 MEF2C MRTFA MRTFB MYOCD TBX18 TMEM204
